# CHLORANIL

Organism: Homo sapiens
Source: DGIdb

Targets (15):
- ALDH1A1 (aldehyde dehydrogenase 1 family member A1): DTC
- ALOX15 (arachidonate 15-lipoxygenase): DTC
- APEX1 (apurinic/apyrimidinic endodeoxyribonuclease 1): DTC
- AR (androgen receptor): DTC
- CYP3A4 (cytochrome P450 family 3 subfamily A member 4): DTC
- ESR1 (estrogen receptor 1): DTC
- HPGD (15-hydroxyprostaglandin dehydrogenase): DTC
- HSD17B10 (hydroxysteroid 17-beta dehydrogenase 10): DTC
- KCNH2 (potassium voltage-gated channel subfamily H member 2): DTC
- MAPK1 (mitogen-activated protein kinase 1): DTC
- MAPT (microtubule associated protein tau): DTC
- NFE2L2 (NFE2 like bZIP transcription factor 2): DTC
- PPARD (peroxisome proliferator activated receptor delta): DTC
- TP53 (tumor protein p53): DTC
- VDR (vitamin D receptor): DTC
